Organism: Mus musculus
Source: miEAA, miRTarBase mature

microRNAs (8):
- mmu-miR-3057-3p
- mmu-miR-3082-5p
- mmu-miR-466f-3p
- mmu-miR-466q
- mmu-miR-467f
- mmu-miR-669c-3p
- mmu-miR-743a-3p
- mmu-miR-743b-3p

microRNA set: Serpina1a
